Gene set: CA46
Species: Homo sapiens
Database: Harmonizome dataset CCLE Cell Line Gene Expression Profiles
Set type: cell line
Association: gene-cell line associations by differential expression of gene across cell lines
Measurement: gene expression by microarray

High expression (938):
TNFSF8, TRIM42, RSPH6A, SRRD, JARID2-AS1, MYLK-AS1, LOC100507468, LOC100507501, HAGHL, H4C13, PHYHD1, CD79B, PRDM15, PVRIG, NEK8, APOL5, TMEM243, ZNF563, SMG7-AS1, LOC100507599, MAP4K2, ATF7, R3HCC1L, CPTP, SLC43A1,
HRK, NOXA1, ALDH5A1, NUP88, ZNF598, TGDS, ADPRM, TFIP11, TEX22, ZSCAN32, ATP6V1G2, LOC100506302, CCDC88C, MAD1L1, RELB, TAGAP, POLR3C, PLCL2, NSUN5P1, PABIR1, MND1, LOC100505932, PMS2P1, NUDT17, SMAD1,
SLAMF6, THRSP, ADAM32, LOC730236, LOC284661, SUSD3, HAPSTR1, GRAP, LOC100130357, BUD31, PPP3CC, LSM10, RSRC2, EHMT1, PRDM10, PPFIBP2, LOC100505942, DLEU1, ENO1-AS1, ZNF253, SYVN1, TERF2, TAPT1, CDK13, ERN1,
TEPSIN, SNHG1, LINC00494, CFAP119, EDRF1, KLF15, KDM8, TRAV24, DNASE1, CCDC78, PIBF1, ZBTB48, BNIP1, MTX3, ACY3, LOC100131655, MGA, SNHG15, DNAJB2, PPIL3, DMTF1, SLX4, NPAS1, TCL6, RAPGEF1,
LHPP, MRPS14, TMEM129, ZC3H8, TSC1, C2orf81, POC5, KRTAP9-9, FANCA, SECISBP2, ATG4B, GTPBP10, ELL, ZCCHC10, SMDT1, SMG1, PRKAR2B, PAOX, SNX29, RIMS3, HEXD, RAB3GAP1, RAD17, PEX5, EZH1,
RBBP6, CBLN3, IGHV3-72, SHOC2, ACTL7A, SARNP, SMARCB1, AKIRIN2, LEKR1, CXCR5, MYO1H, NIPA2, ZNF767P, H4C5, RNASEH2B, SCARNA2, KLF12, MDS2, ITGAE, FAM241A, CFAP73, ETS1, TIFA, PRDM2, DRAM2,
PPP1R3E, LUC7L2, CLMB, RNF187, APLF, CDKL1, TMEM143, MSI2, AOC3, INO80, SGCA, FLJ41757, ZBTB49, FMO4, BACH2, ZNF174, LOC100289495, LOC285847, TRNAU1AP, RUBCNL, NAA38, BEST3, TBC1D1, C10orf95, NRL,
ZBTB14, CSNK2A2, ZNF837, CCDC191, FAM30A, THAP9, LOC100507291, BMP3, SMIM2-AS1, SNAP47, FLJ25758, CNR1, H2BC14, BCL7A, USP7, SLC25A35, CHTOP, METTL18, NSUN7, MEIG1, FAM184B, LOC100507006, C10orf71, SNHG12, ELP6,
IRF8, PLA2G15, LOC100507670, RBM26-AS1, H4C3, JMJD1C, ACKR5, STYXL1, RWDD2B, DUSP22, SYF2, TTLL11, AICDA, CTCF, TMEM198B, ECE2, LOC100507217, ATP6V1E2, C12orf76, RNPS1, ZNF831, CCDC110, PNPLA8, HESX1, SOX21,
COX14, C15orf61, POLR1HASP, KLRC3, MRPL35, CCDC174, TRAPPC6A, RTN4IP1, SLIRP-OT1, H4C2, RNF144B, TXNL4B, GCSAM, HASPIN, RMI2, TTC41P, ALKBH8, MAPKAPK5-AS1, SMG7, H3C11, MOV10L1, GPT2, RASSF6, CDK10, OR8B2,
KATNAL2, LOC284561, TRAIP, ZNF581, CIRBP, TSTD2, LPA, H1-6, ZNF425, LOC286367, PCSK4, CEP135, MSR1, FBXO15, SETDB2, THAP3, DHRS7C, ACTR8, FOXO1, CXCR4, NUP210P1, TAS2R14, ABCB11, OR12D2, CHMP7,
BBC3, NEK1, C16orf86, ZNF688, PRKAG3, SNHG11, TTC21A, SLC25A42, CD22, SAMD13, MDM4, KASH5, MEFV, SDE2, ERP44, NADK, NUDT9P1, ZNF275, IFNB1, ZNF85, PGBDF, NLRP13, ZNF14, BLK, ZC3H7A,
ADGRG4, AARS1, IFT57, ACTL8, IGHM, FOLR2, SHLD1, RASGRP2, GPER1, C1orf220, UIMC1, SCARNA17, CFAP299, TGM7, TMEM80, TRIM27, KAT5, CHD2, CATSPERG, ZNF821, HIRIP3, LOC100507634, PARN, PTPN22, MROH8,
STX7, TBR1, CCDC66, RBM33, B4GALT3, SNHG8, GNG7, LAMB2P1, GPLD1, HIPK4, NOL12, SERF2, ZNF655, ABCB4, MEX3C, FAM167A, AFF3, ADARB2-AS1, TRMT13, FUZ, SPECC1L, LOC374443, ZMYM5, RECQL5, IGKV1D-8,
SCN4A, CIB3, H3C2, SLC39A9, ASB3, CRYBA4, RNF175, LINC02912, ACTR10, LOC100289092, TAS1R1, ZNF266, LOC100507250, DIS3, SMIM20, NLRP7, HAUS8, LAPTM5, LRCH1, LOC339352, ERMARD, TCF3, EPCIP-AS1, PYCR1, CDKL3,
LINC00324, NIFK, CLASRP, RITA1, DEPDC4, CCDC28A, ATG4C, DGKD, KCTD7, EDEM1, NEIL1, E2F5, ATP8A1, LHX3, RPS19BP1, EXOSC1, KCNN3, S1PR4, LILRB1, CCNB1IP1, ALX4, NOB1, DCP1A, RAG2, LOC100506469,
SCN2B, TRAV8-1, H3-4, LOC100147773, UBE2I, MARF1, LYPLAL1, GOT2, PIGB, ZNF839, SLC35E3, ATP1A1-AS1, C2orf76, STAG3, KLHL6, PLG, HDIP1, CNOT6L, NDST2, METTL16, LINC00174, TNFRSF10A-DT, CCT6B, UHRF2, RBM18,
RPL37A, ZNF335, GABPA, LAMTOR4, FAM217A, EPB41L4A-AS1, TLE6, UCMA, MZT1, SETDB1, HPS4, EXOSC5, AASDH, BCORP1, YBEY, BORA, GAB1, LOC100506922, SLC4A9, SYT17, BHLHE23, RNF146, DNAH17, TRDV3, TIMM44,
KMT2C, ANKRD36BP2, EIF2AK3, H2AC4, RNF113A, GNB5, HTR3B, RANGRF, FAM194C, NDUFAF4, NOPCHAP1, SCYL3, LOC100507547, SLC7A6OS, ATPAF2, DUSP11, DARS1, FGD2, ELF1, AP3B1, CYB5R4, SARS1, ULBP1, EPM2A, RASGRP3,
ALG6, LY86-AS1, CSGALNACT2, PNRC2, ZFAS1, SPMIP3, MZB1, SLC2A5, IRAG2, PYHIN1, DNAJC3-DT, GLRA1, LOC339807, ADO, PLCG1, ORAI2, IKBKE, ZNF511, KICS2, PDE6B, PEX1, PDCD4, LOC100130950, DNM1P46, QSOX2,
LOC100506606, LINC00523, NLRP11, DET1, METTL3, RASAL1, LINC00471, PATL2, LOC100131564, ZRSR2, TRRAP, OXLD1, LRSAM1, INTS10, ACSF3, ADORA2A, ATXN2L, RHOH, ZNF385B, WDR59, LOC100507557, RNGTT, PMPCB, NSUN6, MRPS31,
MYCBP2, FBXO10, WDR48, LOC728743, PROCA1, ZNF296, ZRANB2, EML6, GSX1, PKHD1L1, SNX22, ST6GAL1, PPCDC, ABI1, SEC62, ZNF221, ZNF273, EIF1, HIVEP2, IDH1-AS1, USHBP1, FXYD1, BMX, IGKV4-1, ARRDC1-AS1,
FMC1, TRANK1, CD79A, AFF2, ZEB1-AS1, CCNH, DICER1-AS1, STAP1, RAPGEF5, BEST2, TMCC2, FADS3, KLHL24, VWA8, ZNF441, PPIL2, GPR61, ZMAT1, SLC5A11, TMEM63C, CFAP20, CCDC141, LRIG2, TECPR1, SH2D3C,
MYL5, VN1R5, H3C1, HAX1, CCRL2, PNPLA7, ANKMY1, PCDH9, VPREB1, RAPGEF6, BFSP2, BCAS4, KLHL12, CYP46A1, KNG1, CD27, LOC100506473, FLJ38379, TXNDC11, RP9, ZNF107, DBH-AS1, ODAD1, KCNV2, IRAG1-AS1,
IKZF1, SLC6A16, PEX11B, UMOD, SPP2, UBAC2-AS1, TIMM9, DUSP28, PKIG, ATF5, ZNF101, RNF122, FIP1L1, SIT1, XKR6, STK40, ZNF596, LINC00485, LAMB4, LOC100128751, CLEC2D, TAF4B, LSM14A, ASB13, GPR156,
ACTMAP, LOC100507616, AMZ2P1, METTL5, YWHAH-AS1, VAMP1, DIP2C, NLRP4, MBD4, IST1, WDR83, S1PR2, FMO1, DRG1, IGLV4-60, ALPK1, GLYR1, MEGF11, GDF9, ZNF215, DNAJA3, TMEM272, KIAA0040, TECTA, ORC5,
CLRN1, ELL3, LOC100652911, IMP4, FLJ37035, C1orf50, CYTH1, GGA2, FAM185A, METTL6, U2AF1, GNA13, SH2B2, UBE2D2, TCL1B, RAD51C, CPNE2, SNHG20, FBXO25, CELF1, TRABD, MYO15A, CDNF, BCKDHB, EIF2S2,
RRN3P3, YJU2B, MYH1, FCRL1, BCL2L11, LIAS, NFATC4, MYBPC1, BCL6, CD38, RBM5, TRAPPC14, FFAR1, LOC100505622, PLXNC1, COMMD6, ZFAND2B, C12orf42, SEL1L3, NLRC3, NFYC, OR1A1, MLST8, SLC4A5, TCL1A,
UXT, U2AF1L4, ANKRD53, PCK2, DRD3, BMP10, SEPSECS, LOC644135, FAM167A-AS1, GTSF1L, MCEE, HINT3, ATP5MG, ATXN3L, ARID4A, FCRL3, TATDN3, ZCCHC7, LOC285627, TSNAXIP1, MBLAC1, LOC284648, PAIP2, TRMT10A, TRA2A,
DNAJC27, IRAK1BP1, ZGLP1, LOC100506258, KLHDC4, CREBBP, CDPF1, LOC100505782, BET1, KCNJ11, NFKBID, PRSS37, DEPTOR, SPRING1, FBXL14, GNAZ, ZNF295-AS1, CD37, CDK8, CFAP276, LRRC37B, CLEC4C, DDIT3, DEFB129, APBB2,
TSSK6, LARP7, NBR2, NFYB, NFKBIB, NEIL3, WDSUB1, PLCG2, FLJ37201, LOC100652972, VIPR2, SYTL1, ZNF69, MTRF1, CD52, SLC25A38, P2RX6, IGLV6-57, CIAO3, VPS35, YY1AP1, HCG27, UFSP2, UCN3, IL2RA,
PPIG, MYL11, NOXRED1, ATP23, C1orf52, SHMT2, KDM6B, MAP2K1, DYRK1A, LZTS1, TMED8, C19orf73, CEP95, FAM186B, LOC100505549, HLA-DOB, INTS12, MED18, CEP104, DYM, KIR2DL1, SEC14L1, PRELID3A, NFATC1, TAS2R50,
DCK, DHTKD1, CRNDE, SESN2, RALGPS2, RIOX2, ZNF267, NRAP, TSLIG1, STAG3L4, PPP2R2A, PPP2R3B, USP6, INPP5K, ARIH2OS, LRP2BP, GMDS, TRMT2A, FAF1, KLRC4, TASOR2, FBXL3, SRD5A1, LCA5L, MCCC1,
DTX1, P2RX5, TLR7, CLK1, PPP1CC, RO60, BPIFC, RCSD1, PADI4, DNMBP, FOXP1, ZNF394, NCBP2, IGKC, LMF1, GLYATL1, TAB1, ITFG2, DANCR, MIR600HG, CST8, MYBPC2, GDF3, EPRS1, CYB5D2,
RGS13, CGGBP1, PDIK1L, LOC285593, DPPA5, USP34, GRHPR, WDR86, FLJ32790, SH3TC1, CD8B, ISG20, IL1RAPL2, MTA3, TACC3, RNF41, ALOX5AP, CPSF3, MX2, ZNF436-AS1, EAF2, CBR4, URM1, TBC1D24, CD19,
ANKZF1, SLC7A3, REXO2, GEMIN7, H2AC16, ZNF852, VNN2, ANKRD13A, SH2D6, CHTF8, LOC338963, PILRA, GGA1, DOK3, TNFRSF17, UPF2, NUB1, SGF29, FGF3, FAU, PIANP, GZF1, LOC283887, WDR93, DAOA,
DBF4, COP1, VPREB3, ANGPTL8, COG3, DRC3, ST6GALNAC4, UBE2J1, KIF17, CD3G, TPGS1, C1orf35, CPLANE2, CNST, NIPAL2, ATG2B, CSF2RB, ARL15, MYLK3, CYP39A1, YARS1, CARMIL2, AMDHD1, IL23A, ATP13A4,
ATAD2B, TNFRSF13C, NIPSNAP3B, EMC8, LINGO3, ASNS, RIMS2, PPOX, COQ7, SDR39U1, TIPRL, LOC100505564, DGUOK

Low expression (306):
PIGM, PEPD, MEA1, LUZP1, YIPF5, VCP, CRY1, ECHDC1, TUBA1C, HEBP2, RRP36, RPN1, ZNF180, RNF11, GLO1, HEXB, SLC9D1, TM9SF2, TRIQK, VMP1, MTCH1, ZNF302, EIF4G2, ZNF112, SYNJ2BP,
TAAR1, PIGY, TRIM44, GPRIN3, SLC35B2, ZSCAN9, HSP90AA1, PANX1, ZMYND11, FUBP3, TMEM106B, DMXL2, PAM, DNAJA1, ZNF226, NUDT16, ZNF280D, EBNA1BP2, LAMP1, RRAGA, FNIP2, FOXJ2, HMGCR, SCRN3, CERS6,
SNX9, TUBA1B, ADNP2, FLNA, KDM5B, ANKRD39, C5orf58, BTD, TPM4, TPI1, UBLCP1, GABRG3, MITF, TEX30, RAB4A, TUBB4B, SUMO4, ZNF778, PJA1, TPBG, LOC145845, MORF4L2, CTBP2, FGG, TCEAL9,
MAST2, ACVR2A, ACAD9, BIVM, HSPA8, C1orf216, HSPA1B, PRXL2C, LINC00474, NPY5R, CDC42EP4, YES1, STAT1, SERPINH1, GPHN, ZBED3, OR5V1, RTN4, STAT3, TAF9B, CD63, KLF3, FTH1, NDFIP2, POGLUT2,
CALR, HSPA4L, KIAA1191, TJP1, AHR, PLSCR1, DGCR5, ZNF674, WFDC13, LAPTM4A, SUGT1P1, SRMS, HNRNPLL, ZNF283, PSMD2, SPPL2A, TRDMT1, DYNLT3, TIGD5, DPY19L2P3, CAPN2, PKD2, CLIC1, MRPL17, LACTB2,
DAG1, DCAF12L2, CUL7, REG3G, ACTN1, ATP6AP2, RTL8C, FAM20B, PLXNB1, TMEM106C, PGK1, OTUD7B, MINPP1, MAGT1, PARP9, TFRC, DPP3, DYNLL2, REEP3, ZNF559, ANXA4, ATPAF1, PLPP5, TLNRD1, ZNF32,
ARHGEF11, CD58, MED21, SELENOW, ACCS, PPP2R5D, HSPA1L, FNBP1L, SCRIB, RAB11FIP5, DPY19L4, INF2, COX7B2, MBOAT7, NRIP1, MRI1, ASPN, FAM50A, ZNF223, SLC39A7, ZMAT2, C12orf56, MGAT4B, HLA-A, OPTN,
AKAIN1, ADIPOR1, ENPEP, KRT37, LOC93622, RIC8B, TIGD2, PEDS1, SERPINB6, CPOX, SCML1, EIF2AK2, CD68, SLC25A24, HEXIM1, B3GALT5, KIF21A, ZBTB8A, SCARB2, CAPNS1, MAP6D1, ENOSF1, KRT24, TULP3, CTDSPL,
UGGT2, CTSD, DNAJB1, CD151, ACOX1, OSBPL5, RNF112, WSB2, SLC11A2, TENT5A, SPRED1, JCAD, CDR2L, ARHGAP21, ATP13A2, STAM, ABCC10, CLCC1, USP40, ST7-AS1, C19orf81, ZMIZ1, MLF2, PNMT, FAM174A,
PIGW, PYROXD2, TEAD3, ITSN1, TTPA, PGRMC1, BCAP31, BAG3, PLAC1, TFG, LUM, C2orf69, ADGRA3, SOCS6, LRRC73, HPSE, ATP9A, TCEAL1, SPHAR, PSMD1, TUBB, RBIS, PLEKHN1, TTC14, CHFR,
PHF13, DCBLD1, LUZP2, BACE1, CANT1, ITGAV, SLC49A4, NPTXR, SGK1, CST3, LDLR, CENPB, CDC42BPA, CTSA, SUOX, PLEKHA1, MB21D2, DNAJC5, OCRL, DHCR24, LOC100505715, LGALS3, SCG2, FCER1A, ACVR1,
NDUFS5, CCNE2, SRD5A3, AGAP3, EOGT, LRRC59, ULK1, TRIM58, RAB27A, SLC17A8, MAP2, AP2S1, BMAL1, ATP6V1D, YIPF3, SYNPO2L, PCNA, RNPEP, CTNNA1, ATP1B1, ATP6V0E1, ZNF239, PSMA7, SEMA4C, GNPDA1,
MAD2L1BP, ESYT2, TM2D3, PTPRK, SEPTIN11, ADCY6
